Organism: Canis lupus familiaris
Source: Gene Ontology annotations
Aspect: biological process
Evidence codes: IEA electronic annotation

Genes annotated directly (1):
- GATA6 (GATA binding protein 6): involved in, IEA

GO term: negative regulation of sebum secreting cell proliferation
Any process that stops, prevents or reduces the frequency, rate or extent of sebum secreting cell proliferation.
Identifier: GO:1904003
Synonyms: down regulation of sebum secreting cell proliferation; down-regulation of sebum secreting cell proliferation; downregulation of sebum secreting cell proliferation
Parent terms: is a negative regulation of epithelial cell proliferation; is a regulation of sebum secreting cell proliferation
Regulates: negatively regulates sebum secreting cell proliferation
